FOXC1 (forkhead box C1)
Homo sapiens, ChEA3 tissue library, endocrine glands

Content: genes co-expressed with the factor in samples of this tissue

Co-expressed genes (299):
ZNF57, RELT, RRN3, ADAM21, RP1-152L7.5, ADAM20P1, ACSM4, LCORL, GJA9, DUXAP9, RAB28P5, LRTM3, EPHA5, AGO2, EAF1, FSIP1, UHRF2, FOXD1, CTD-2116N17.1, FEM1C, BDNF, SMURF1, DIPK2A, BMS1P22, HSPA14,
SPOPL, RP11-18B3.2, SPTLC1P1, TSC22D2, OR4N2, BEND3P1, CDK2, CHD1, OSER1, MED6, RP11-15H20.8, STARD5, ERVK3-1, FGF14, PAQR3, DONSON, MAFA, RP11-458D21.5, AC002075.3, CCDC18, SLC19A2, RNF103, SEPTIN7P6, POLR3D, PDPK2P,
MOB1A, CSPG4, MAGEA3, ULK4P3, CSPG4P11, OBI1, CSAG3, FAM53C, PCBP2P1, TMED7-TICAM2, ZFAT, FBXO32, NPIPB6, IL6, USP36, TTC6, NLRP3P1, ZNF468, MAGEA2, WRN, RP11-59E19.3, LRRC37A15P, RP11-145E5.5, SCML1, IMPA1,
AC011043.1, ADM, TNFSF9, ZBTB43, FTH1P15, ZNF670, MEX3B, ZNF280A, CLDND1, ZPR1P1, ZNF600, OR7E38P, RP11-235P11.1, SPTY2D1, ZRANB1, HIF1A, CDK5R1, KRT18P7, THAP3, PDPR, ZNF878, RAB3B, DYRK3, BAGE2, EYA4,
PRIM2, USP3, LINC00431, PPP1R3C, SLC7A5P2, PPP3CC, KLHL15, GPR79P, AKIRIN2, RPSAP52, MAFG, MME, PABPC4, SPDYE1, STK4, PATL1, TAF4B, RPRD1B, HAUS2, ADORA2B, GPATCH3, RBM15, SLC16A1, TRMT61A, SERTAD4BP,
RP5-1049G16.4, RBM24, DDIT4L, SEC22B, NFIL3, CTD-2102P23.1, YTHDF3, TPTE, AP000304.12, RP11-100G15.12, GABRQ, FANCB, MID1, NAP1L4P1, TXNL4B, MBLAC1, ZNF267, KLHL26, ENTPD7, ZNF695, CSNK1G1, ADAM20P3, AMD1, AC073464.11, CSPG4P10,
BEND3P3, PLA2G15, ZNF410, MAGEA2B, MTND5P26, RAB8B, ZNF550, MFAP3, ETF1, ULK4P2, XYLB, CSNK1A1, MAPK6, ZNF761, MRPL36, COX6A1P2, SMCR8, MCTP1, CTD-2540L5.9, MNAT1, SMG1P2, DNAJB13, CAPN5, CBX5P1, CSAG2,
THSD1, MOSMO, CSNK2A1, SPDYE6, LDC1P, CR848007.2, GPR3, KLHL21, GNRH1, FAM91A1, TFRC, CASP8AP2, RP11-453E17.3, RRAGC, RSU1P3, AC010240.2, ADAM20, ABHD5, CCNT1, CBL, AC093616.4, C21orf91, KITLG, DNM1P51, PNP,
PMAIP1, NCR3LG1, ZNF77, ZNF35, SRFBP1, RP11-529H22.1, ZNF778, MED26, ITPRIP, CEP295NL, NOTCH2NLA, B3GNT5, CELF1, HNRNPA1P68, KPNA6, ZNF281, DOK5, GOLGA2P11, NME2, H3C13, TMEM38B, INHCAP, RP11-15B24.3, RND3, AC002429.5,
AOC2, BARD1, RP11-613H2.1, CTB-75G16.1, CCDC144NL, HMGB1P14, RP11-64D22.5, COX20, IFRD1, MRPS6P2, SRP72P2, CTD-2083E4.5, C9orf153, NBPF15, C3orf38, HES4, CLCN5, GEM, MMP12, PRKRA, CTTNBP2NL, AP002884.2, YOD1, PHKG1, ADCY10,
RBM27, TAF9, HAPSTR1, MAPK6P3, TUBB2A, TOR1B, MIMS1, SETP6, CPEB2, RPL7AP65, ZBTB34, DNTTIP2, UBTD2, ZBTB11, GBE1, IGHE, ZNF137P, KHDRBS3, AC010642.2, TMEM38A, ADNP2, ANKRD50, PVR, ANKRD20A2P, RALGAPA1P1,
SLC4A10, HELLS, CTDSPL2, GNA13, MYLK2, MYBPC1, TXLNG, BACH1, GAD2, PPTC7, MARK2P8, EZH2, PDHA1P1, DCP1A, URB2, ULBP3, ZSWIM6, ZNF473, RP11-146B14.1, ZNF442, MUC5B, HNRNPA3P9, RPL7P18, ZNF367
